Gene set: WSU-NHL
Species: Homo sapiens
Database: Harmonizome dataset COSMIC Cell Line Gene Mutation Profiles
Set type: cell line
Association: gene-cell line associations by mutation of gene in cell line
Measurement: gene mutation by data aggregation

Genes (1354):
DLEC1, CLDN6, HEPH, ITGA9, CHGB, MS4A2, WHRN, RFX1, ICE1, SRPX, ZNF14, NOP53, MRPL22, PCDH17, EML6, GPNMB, ASTE1, ACTL7A, MCPH1, DHX37, PEX16, CMYA5, PDLIM1, PAX6, TCEAL4,
DNASE1L1, PTPRK, ZC3H13, TMEM59L, APC, ENKUR, MYH7, GPR135, CNTNAP1, TAF6, ZSCAN5C, DNAH3, HS6ST3, SIAH3, ARMC3, ANKRD30A, KRT33B, LRRTM1, ZSCAN5DP, CSN2, HELQ, OR10S1, PLAT, DDX12P, SLC24A3,
PDPR, PKDREJ, UIMC1, ZC3H18, SLC25A40, CWF19L2, LTBP4, AGO3, RHOBTB1, ARID1B, PLEKHH3, HIBADH, NDOR1, KDM4B, IPO7, ATR, AIP, TIE1, ABCA8, D2HGDH, RCC2, CA10, MCAM, OR8K3, PLOD2,
MYCBP2, MUC17, KANK4, KIF19, ZNF257, RAET1E, CTSW, KCTD9, MAP1B, DHX38, EEF1A1, CCDC102B, GRIN3B, NOS3, NRXN2, AHNAK2, COA7, IQGAP2, GRM7, GOT1, SRRT, AIPL1, UTRN, RAD51D, CARNS1,
FGD5, DVL3, ATAD5, KIAA1586, PES1, LARP4B, NEGR1, PTPRA, TUBGCP5, ATP5PB, MED14, TSNARE1, IL25, LCAT, ZNF777, KCNA4, SPOCD1, LPL, SYNPO, MCM3AP, USP40, POU6F2, SH3RF3, STK26, PCDHGA3,
MYCBPAP, TNXB, MACC1, HYDIN, ZNFX1, MBD5, TERF1, RAP1GDS1, NFX1, CNOT10, VWDE, FLG, BCAT2, ANKHD1, DCD, PPOX, KLF17, IL17REL, METTL21C, GREM1, SLC37A2, FBXW10, ABCB4, CELSR1, ZNF213,
VCAN, NALCN, SPAG9, EGFR, RAPGEF2, NCOA6, MUC12, ERBIN, CREBBP, CORO6, KIAA0825, CASR, UBR1, ZMAT1, WDPCP, SEMA3D, THRA, OGT, PRG2, GK, TMEM86A, TSC22D1, DDX60, MYO9B, CRAMP1,
PSIP1, SLC4A1, KPNA3, LSM1, PEBP1, SBF2, KRABD3, EPAS1, PHGDH, CASD1, LRPPRC, NAV3, PPM1G, HIVEP2, CHD9, GPR68, NELL1, ZNF681, MYOD1, ARHGAP29, LNPK, TNFSF15, ZMYND12, LCA5, IDH3G,
DNAH5, GAB1, HSPA4L, XYLB, CA5B, TANC2, HERC5, ZSCAN16, DCTN5, EIF3E, DDX43, SCN10A, GYS2, ZSCAN5B, RPL8, LPA, OR1S2, RPL13A, GABRA5, NHSL2, GNL3L, SLC26A5, ESAM, TTC17, RFC4,
ST13, RBM22, TRAM2, AGGF1, F8, UCKL1, DNAJB13, SIX3, BPIFB2, MACROH2A2, TIMP4, MDN1, DNER, MCM10, TWF1, OR14C36, ZNF527, OVCH2, PIBF1, ALDH1L2, PCGF1, LRFN2, FMNL1, CDK13, KHNYN,
NXNL2, FAM47B, CHD4, LIPG, ZNF462, CXCR5, ZNF492, NIN, RNF121, NCAPD3, MROH2B, MYT1L, MLH3, RHD, ADGRV1, SLFN12L, ROBO2, HGSNAT, RNF213, FANCF, KEL, SLC25A13, SYNCRIP, DNAH9, SPRED1,
ILF3, IL16, TEKTL1, CACNA2D3, CWC22, OR8B3, PRSS3, UBA1, ARHGAP21, NCOR2, RYR3, ZFHX3, SMAD5, TSGA10, BCORL1, GREB1L, SSBP4, PSMD2, KRT8, RFX7, GSE1, NUCB2, SLITRK6, NTRK3, DOCK1,
USP36, BANK1, FBN2, TRAIP, POLD1, APOH, ALDH7A1, ATF7IP, RAB23, ZNF788P, BAZ2B, SDK1, RNF39, DDX60L, HUWE1, TMEM143, ZNF831, DLL3, SLC25A48, FAT3, CPSF1, SNX25, SLC6A14, IL10RA, SORL1,
KCNU1, BIRC6, METTL6, MSL3, KDM6B, PLG, TGM2, NOP58, GRIA3, PDGFRL, RBM6, SNRNP200, TXNDC11, COG3, SLC38A10, STAT2, PCLO, MKI67, CDH8, HERC2, BCL2, ZNF326, FHL3, SCAND3, SCYL1,
ABCA12, TECPR2, ZMYM2, CASP8, RC3H1, GRIN2D, KRTAP5-9, DHX29, NFASC, TBX1, ADGRF3, LST1, ZDHHC15, DZIP3, MBOAT4, PHRF1, RASL12, PPIL6, PAPPA2, RNF167, TPH2, PIGN, SLC12A7, ZNF737, SEPTIN11,
SRGAP2, PTPN11, EPHB2, DEPTOR, KCNH2, PID1, SOX9, BCLAF1, KRTAP21-1, BCOR, SIK3, LACTB, SLC48A1, GSG1L, BEND4, DCTN4, ABCA7, ATP11C, ZFP28, EXOSC8, MANBAL, ARHGAP25, COL11A1, CALM3, SEMA4B,
RELCH, KRTAP13-4, DPP4, TP53I11, TAF1, PPP2R3A, SMG7, FAM124B, DZIP1, ADGRB2, DCLK1, EOMES, ROBO4, FREM1, SCFD1, SLCO4C1, LRRK1, ICAM1, DCAF12L2, THBS2, RWDD3, UBE2U, S100B, BMP2K, FAM171B,
FANCI, FOXA3, CDH5, UNC13B, EI24, HOXA11, KCTD20, WIPI1, ZNF292, CRAT, PALS1, CABIN1, NR2F2, MYO5C, MRTFA, CA8, GRPEL2, PDE6C, EYA3, TMEM67, WRAP73, PLAA, PTPN21, WEE2, PRKG1,
GBGT1, TENM2, ATF6B, IGSF9B, CDC42BPG, SPTBN1, MPP4, EDIL3, ZIK1, POM121L2, GLRA4, BCKDK, ATAD3B, KLHL31, DQX1, MARK1, ANKHD1-EIF4EBP3, CD84, HAS1, IRF4, ATP7B, IGSF9, DCBLD1, ALDH3A1, TBX21,
MUC5AC, PEX1, ALG13, NXPE4, HOXA2, DNAJC13, ANKRD30B, SPZ1, SMS, BRSK2, TRUB2, NFATC4, PARP1, LYZL1, MEGF6, OSTN, SNX18, FHOD3, NRG2, NFATC1, SYF2, NRXN3, TRPV4, TRDN, LRP1,
MAGEC3, ABCB11, GOLGA5, ANXA4, ATP10D, ATG9B, HSPG2, SLITRK1, MLXIPL, TENT4B, AAMP, PRPS1L1, SCNN1A, SLCO4A1, TRRAP, KPNB1, MAP3K2, RIF1, ACADVL, KRTAP4-6, PABPC1L, ZNF83, NGFR, VPS13C, ANO2,
PTAFR, PTCHD4, MYO7A, TNFSF13B, SRC, NDNF, CDH12, SLC34A1, MCM4, IGF2R, FBXO48, TFE3, RPTOR, IFIH1, SNX4, SEMA5A, GAS7, SURF1, KLK13, PEG10, SLC5A12, DLG5, ACYP2, FMN2, PCDHAC1,
IDO1, SERINC4, TACC2, WDR44, BTK, ZNF839, FADS2, TEAD3, SENP6, GNE, NLRP12, SGCA, FBN3, NCOA1, MBTPS1, PHACTR2, GPR45, THOC2, COPS9, TRIM33, PAQR8, PAGE1, RANBP6, PRSS54, UBE3B,
HSPA14, ARHGAP27, RNPEP, NNT, ACAD10, NPC1, KCNMA1, TP73, BCL11A, STX11, KIF14, EDNRB, MAML3, UBE2L3, PRR5-ARHGAP8, TRIO, ABCA13, COL4A6, DCLK3, TINAGL1, GNB3, ZFPM2, AKAP9, CLCN4, ADAMTS18,
ZNF396, L3MBTL1, UBA2, SAMD9L, PLEKHM3, SPEF2, ADGRG4, ADGRE1, SLC38A1, SPTLC3, PCNX2, TM9SF4, PRAMEF12, AGBL1, KCNH8, ARFGEF3, CFAP92, AKR1E2, CEP290, ZNF124, TENM1, CSNK1D, ENTR1, CHD1L, FGF14,
TTC21B, HOXB3, MLLT6, SLC22A1, HBG2, GEN1, RAD21, USP9X, UQCRB, CSTF3, GJA1, ANKRD12, USP26, TBC1D8, NPHP1, ARHGAP8, TUBB7P, OLFM1, HNRNPAB, RAB11FIP4, ERCC6, ZMYND11, ADAMTSL4, NUP205, GRAMD1B,
CSF1, CACNB2, CPS1, SCN5A, AKNA, LDHAL6B, COL6A2, ACSBG2, TMTC4, MAFG, HIP1, ANO1, AMHR2, SHROOM3, PHYHD1, ZNF610, FAT4, OR2T12, GLRX3, ERC2, TTN, HARS1, CDC14A, MAP7D3, AK9,
CLIP4, NR4A3, SLC2A1, TRIM41, ZNF273, JPH2, PPP6R2, GK5, SULT6B1, GCNT1, SCAF11, SORBS2, MYH15, BAIAP2, TLR2, HAGHL, ADCY9, PDE1B, HDHD5, DHRS12, STK32A, KIF23, OPCML, CNTN4, ARHGAP10,
KNL1, TOE1, VEPH1, ACY1, SPTB, ZNF277, DNAJA3, XIRP1, FAM186A, LMAN1L, VAV3, PYCR2, SBF1, MORC3, SSTR4, COBLL1, ENOPH1, PLEKHM1, RUSC1, TNIK, PCDHGA4, RIPOR3, PHKA2, EIF4G2, COL4A2,
RUNX1T1, PTCHD1, LPXN, SDHA, TNRC18, INPP5D, ABHD11, ATM, ERLEC1, TSPYL4, ZNF106, ANKRD17, GUCA1B, KIAA1671, ZIC1, DCDC2B, NEU3, NUDT19, KLHL38, COL14A1, LAMA5, PWP2, ZNF845, XAB2, BRD7,
POU4F2, MTO1, HBE1, MARCHF3, RFPL4A, FCGR3B, SLX4, ZSCAN10, AXIN1, CKMT1B, EYS, GNA13, BCR, PLD3, FSCN3, ZNF441, NLRP3, AFF4, LOXL2, PPP1R13B, CAMSAP2, DDX56, FANCM, RALGDS, RBBP6,
SRRD, DOC2A, SNAI1, CORO1B, NRG1, TMPRSS11A, MAU2, FAM81B, ZSWIM3, PHEX, COL6A5, FAT1, FGD3, STAB2, STYXL2, RELN, DCAF4, HTR1A, SNTG2, BRD4, KRT15, ABCA1, CCDC39, CHMP4C, TMEM91,
ZNF99, SPTBN2, CELSR2, CHTF8, OLFM3, FCSK, IFI35, POU5F1, UBR4, KMT2D, MUC5B, CSMD1, MOV10L1, AP3B1, HEXB, FLACC1, TRPC4AP, ELFN1, CDH7, CFAP65, DOT1L, GFOD1, CKAP2L, POLG, PCCB,
KIAA1755, ZNF700, MLYCD, HLA-C, CD38, DHX8, MARVELD3, CLCN7, GBP5, PLCG1, SLC12A4, NAT2, FNDC3B, IL1R2, GPRC5C, RNMT, MAGEB6, CETP, KIF15, BCAR1, DMRTC2, SLC28A1, CNTNAP5, CEP131, DEPDC1,
CWF19L1, THOC7, ADAMTS17, SLC4A2, NOP2, KIDINS220, CHST4, AHCYL2, SKAP1, WSB2, B4GALNT4, ESS2, AFF2, PCDHGB1, SPNS1, UNC79, DCHS1, FKBPL, CRTC2, SVIL, PLA2R1, FAM76B, CNOT6, RAPH1, ADAMTSL2,
MBD3, TLR3, TRIM15, FERMT1, ZNF189, DMPK, TAF3, NRP1, GTF3C5, ZNF347, YPEL5, FUT9, PNISR, ZXDB, SFRP2, ACADSB, MARF1, SCARA5, MRPL4, SPTY2D1, RBKS, GPHN, PDZD7, NRL, DNAAF2,
RNF128, USP33, BAG3, TACC3, RPL4, NIPBL, ZNHIT2, OR1L1, ZNF862, MIER1, ARHGAP5, YBX3, BAHCC1, CRHR2, DAO, HTR2C, RBMXL3, SETBP1, WNT10B, SERPINB7, BARD1, RYR2, PTCHD3, GALNT9, SLC2A14,
ALDH16A1, SRCAP, RECK, PLEKHM2, CTTNBP2, IQCK, ACTBL2, LAMB4, TGFBRAP1, ME3, MUC16, FKBP1C, CHIT1, VPS53, SV2C, TGIF2, RCHY1, TET2, PDC, SCYL3, SLC17A4, EIF2AK4, DLST, SPATA6, PCDHB5,
PLEK2, SEL1L, PLCB2, CEP55, SSX3, LGSN, TFEB, EIF3A, B2M, GDPD4, H1-2, ADRB1, ANKRD54, QTMAN, IRF8, HNRNPUL1, SLC6A8, PRKCE, USPL1, VPS8, STXBP5, NUBP1, CLCA1, APOC4, MYO1A,
ABCC11, REPIN1, AGXT2, ZNF2, ITGB4, FRAS1, ZNF768, PLEKHA7, UNC5C, AK7, SPTAN1, TOB2, TBX15, SLC4A3, MLLT1, IQCF1, MTUS1, PLOD3, KCNS3, PDZD2, MROH7, BDP1, HIVEP3, JPH4, TNRC6A,
ZBTB26, LOXHD1, NFYC, ZNF407, GTPBP1, OR2M5, ZBTB11, OSBPL1A, USP32, MUC6, NTN5, GEMIN5, ARID4A, WDR91, ANKRD45, ALDH2, KIF20B, LMNB1, DPT, ARFIP2, BCHE, NID2, UFSP2, AGL, CD163,
TRMT1L, TRIP13, PRX, GPR52, TEAD4, MET, DDX52, ZBTB48, PIK3R1, CTLA4, GOLGA2, ZKSCAN2, GLB1L2, BCL9, RYR1, WDR27, PLCD4, TFR2, R3HCC1, CIC, ZMIZ1, TPM1, LY75, PLXNA3, PHYHIPL,
ATRX, GARIN5B, KCNV2, GALP, UBR2, CHST9, GRID2, CSNK2A1, TRIM21, NID1, ZNF296, RABGGTA, NEK1, RPS6KA5, ATXN2L, CACNA2D4, PIK3C2B, CHPF, OR51B6, MAGEC1, GBP4, FAM199X, TRIM55, SERTAD1, FAM47C,
PTCH1, ONECUT1, RASSF6, NUP42, SLC9A2, TEAD2, ATP2B3, MRPS21, FMNL2, MORC2, ZNF229, NOTCH1, SKIL, NAV2, TP53, PDS5B, SDK2, KIRREL3, COL16A1, AEBP1, LRRD1, EFCAB3, LRRC17, RTEL1, L1CAM,
GRIA2, FAM161A, CARD11, E2F2, UBE2N, NLRC3, SACK1F, CEP63, ZMYM1, FREM3, STK11IP, SEMA3E, FNBP4, DSP, CXCL6, TPCN2, MAP3K13, ATP1A4, AGMO, CIMIP4, TOM1L1, N4BP2L2, PRR5L, CNTN5, MUC15,
FRY, ICAM5, ABL2, FMO2, ZNF251, TUBE1, TFDP1, ARHGAP17, TRAK2, SLC36A1, OR5L1, RAB44, ZBTB41, GFOD2, LETMD1, ACTL6B, NOXA1, EYA2, USP45, TRAF2, ZDBF2, GARIN4, MYO19, MTCL1, ADAMTS5,
EEA1, YTHDF3, ATP6AP1, TAS2R1, OR56A3, SYBU, PLCL2, MYOM1, BLTP3B, PIK3R5, PSME4, PSG6, PGAP2, GSR, ITGA10, ZDHHC5, SLC9A3, LIFR, ALPP, TMEM70, F7, SEC61A2, POM121, MAGI1, PKHD1L1,
UBE3A, USP53, HLF, RCBTB1, LRRIQ1, RBMX, ABTB3, CX3CR1, XKR6, MTMR3, ECM2, CSMD3, TUSC3, SLC45A1, SMG8, CHD7, HNRNPA1, PRELP, PKD2L2, SNAP23, THRSP, BCAM, SALL2, LRRC7, PRR5,
ABCC8, C1QL2, PRDX1, CYP4F2, PCMTD1, PKD1, DAPK1, TMC1, TAS1R2, DSG4, P2RX3, LRRK2, BRAF, TDP1, NTNG1, ITK, DHFR, ABCE1, SKIC3, RHPN2, OTOA, DNAH2, HEG1, HSF1, KLHL20,
OR10C1, GPR149, ARHGAP19, LOC81691, SLC2A6, CLTC, ACOX1, FCRLB, CBX2, ATRN, SLC26A9, CAD, AMFR, SMAP1, RIMS1, PAK3, TRPC1, SIGLEC16, ADGRB3, ITGA3, GJA5, MYO1G, CUX1, DNAH7, PCDHA5,
DPF1, SYT11, BCAR3, BGN, ADAR, HPS3, BEX5, GNPNAT1, MDP1, FASN, LHX1, PARP14, PIEZO1, DST, CENPF, RRAGB, DNAJB2, TBC1D10C, IRS1, SLC46A3, MED13, SIPA1L2, LMF2, PCED1A, ADAM30,
TEKT3, WDR62, RNF43, METTL18, BMP7, ARMC2, TNS4, GALNTL5, ISL1, ASCC2, NADK2, CR1, ZBTB7A, FBRS, SLAMF9, KANSL1, ASAH1, NEB, PPL, PGM2L1, GRIP2, ZNF808, XYLT2, C2CD5, CHD6,
TTC1, NAA38, ACCS, GPN1, PTGDR, CAMSAP1, ZNF564, DOCK3, PTPN14, PTPRT, CORO1A, SFRP5, BRF1, DOCK2, HOOK2, SAP30BP, ANTXR2, MYH9, DUSP6, MUC21, CCDC88B, RPGR, SYTL2, CALCRL, PRTG,
EPB41, POM121L3P, CNP, TIMD4, SMAD9, RANBP2, WASF3, MAOB, MARCHF5, RBM15, DYNC1H1, DLC1, GPRASP3, FGR, WNK2, SLC45A3, DAAM2, POGK, ZNF276, KCNQ3, EFNA4, MYO16, ZNF814, TELO2, SSH2,
HTR1F, ACOT12, ARHGAP12, PLCL1
